congenital disorder of glycosylation type IIm
Homo sapiens, Alliance of Genome Resources disease annotations

A congenital disorder of glycosylation type II that is characterized by infantile onset seizures, hypsarrhythmia, hypotonia, and severe intellectual disability with lack of speech and that has material basis in X-linked dominant inheritance of hemizygous or heterozygous mutation in the SLC35A2 gene on chromosome Xp11.23.

Identifier: DOID:0070265
Synonyms: CDG2M; CDG IIm; CDGIIm; CDG syndrome type IIm; congenital disorder of glycosylation type 2M; DEE22
Parent terms: is a congenital disorder of glycosylation type II; is a early infantile epileptic encephalopathy; is a X-linked dominant disease; is a developmental and epileptic encephalopathy
Evidence codes: IAGP association of genotype and phenotype

Associated genes (1):
- SLC35A2 (solute carrier family 35 member A2): implicated, IAGP
